inflammatory joint disease
Homo sapiens, Enrichr library DisGeNET

Set type: genes associated with a disease
Resource: https://www.disgenet.org

Genes (20):
- ADAM15 (ADAM metallopeptidase domain 15)
- ADORA2A (adenosine A2a receptor)
- ANG (angiogenin)
- CRH (corticotropin releasing hormone)
- CXCL8 (C-X-C motif chemokine ligand 8)
- F2 (coagulation factor II, thrombin)
- IL1A (interleukin 1 alpha)
- IL1B (interleukin 1 beta)
- IL2 (interleukin 2)
- IL33 (interleukin 33)
- IL6 (interleukin 6)
- MMP12 (matrix metallopeptidase 12)
- NR4A2 (nuclear receptor subfamily 4 group A member 2)
- OSM (oncostatin M)
- PRG4 (proteoglycan 4)
- SOCS3 (suppressor of cytokine signaling 3)
- THBS1 (thrombospondin 1)
- TNF (tumor necrosis factor)
- TNFRSF25 (TNF receptor superfamily member 25)
- TNFSF15 (TNF superfamily member 15)
